# saccharopine dehydrogenase (NAD+, L-glutamate-forming) activity

Organism: Danio rerio
Source: Gene Ontology annotations
Aspect: molecular function
Evidence codes: IEA electronic annotation

Catalysis of the reaction: L-saccharopine + H2O + NAD+ = L-glutamate + allysine + H+ + NADH.

Genes annotated directly (1):
- aass (aminoadipate-semialdehyde synthase): enables, IEA

Identifier: GO:0047131
Parent terms: is a saccharopine dehydrogenase activity
